Cell type: Macrophage, Ear
Species: Mus musculus
Database: CellMarker 2.0
Cell Ontology: CL:0000235
Papers: P17 induces chemotaxis and differentiation of monocytes via MRGPRX2-mediated mast cell-line activation. The Journal of allergy and clinical immunology 2021 (PMID 34111449)
Tissue: Ear
Condition: normal

Marker genes (1):
- Adgre1 (adhesion G protein-coupled receptor E1): reported as F4/80; experiment (PMID 34111449)
